Organism: Pseudomonas aeruginosa PAO1
Source: Gene Ontology annotations
Aspect: molecular function
Evidence codes: IEA electronic annotation

Genes annotated directly (2):
- PA2550: enables, IEA
- PA2815: enables, IEA

GO term: long-chain fatty acyl-CoA dehydrogenase activity
Catalysis of the reaction: a long-chain 2,3-saturated fatty acyl-CoA + H+ + oxidized [electron-transfer flavoprotein] = a long-chain (2E)-enoyl-CoA + reduced [electron-transfer flavoprotein]. A long-chain fatty acid has an aliphatic tail containing 13 to 22 carbons.
Identifier: GO:0004466
Synonyms: long-chain-acyl-CoA dehydrogenase activity
Parent terms: is a acyl-CoA dehydrogenase activity
